AZD-6482
Homo sapiens, Enrichr library HMS LINCS KinomeScan

Set type: protein targets of a drug or compound
Resource: http://lincs.hms.harvard.edu/kinomescan/

Genes (9):
EPHB6, FLT3, MTOR, PIK3C2B, PIK3C2G, PIK3CA, PIK3CB, PIK3CD, PIK3CG
